Organism: Homo sapiens
Source: Enrichr library BioPlex 2017
Set type: proteins that physically interact with the named protein or belong to its complex
Resource: http://bioplex.hms.harvard.edu/

Genes (23):
ACOX1, BLTP3A, CHM, CHML, COG4, CUX1, D2HGDH, DPH1, DTNA, F8A1, HTT, LLGL2, PHLDB3, RABGGTA, RANGRF, TRAPPC10, TRAPPC4, TRAPPC9, UBB, USP4, VASP, VPS13C, XPNPEP1

Gene set: RAB30
